# response to selenium ion

Organism: Gallus gallus
Source: Gene Ontology annotations
Aspect: biological process
Evidence codes: IBA biological aspect of ancestor; IEA electronic annotation

Any process that results in a change in state or activity of a cell or an organism (in terms of movement, secretion, enzyme production, gene expression, etc.) as a result of a stimulus from selenium ion.

Genes annotated directly (1):
- GPX1 (glutathione peroxidase 1): involved in, IBA; IEA

Identifier: GO:0010269
Parent terms: is a response to chemical
